# OVISE

Organism: Homo sapiens
Source: Harmonizome dataset Klijn et al., Nat. Biotechnol., 2015 Cell Line Gene Expression Profiles
Set type: cell line
Association: gene-cell line associations by differential expression of gene across cell lines
Measurement: gene expression by RNA-seq

Human ovarian carcinoma cell line from clear cell adenocarcinoma. (BRENDA Tissue and Enzyme Source Ontology, BTO_0003498)

High expression (959):
SLC35F5, TSN, NIFK, PTPN4, CCDC93, NIFK-AS1, PORCN, TMEM185B, DDX18, TMEM177, EPB41L5, C2orf76, CPM, SLC4A1AP, ZDHHC7, TRIAP1, LNPEP, FER, DBI, NID2, CLASP1, RALB, LITAF, LOC729162, HIPK3,
PAQR7, ASRGL1, EFR3A, HSP90AB1, ZNF558, RBKS, MRPL33, SNX2, MIGA1, ZNF317, MDM2, MRS2, SLC39A10, RASA2, UXS1, CAVIN4, DENR, CDR2L, MBOAT1, ZNF823, TXNDC9, PNPT1, MORN3, CTTNBP2NL, CFAP221,
SLC25A30, TXNDC12, TSGA10, DDX21, ELOVL7, SUPT7L, RGL3, CLTRN, RAB24, MICB, MACROD2, PIK3C2A, USP33, TLE1, VPS41, EHHADH, SOCS4, CDC42BPB, MTMR6, TNFAIP1, INSIG2, ZNF565, EHHADH-AS1, FCHO2, HOOK2,
CUL2, MAP3K21, FGD4, CATSPERG, SNORA4, EID2, RNF141, HEXIM1, NIPAL1, WSB1, ZFYVE9, VCAN, DAPK1, ACKR2, UBE2D1, LAMC1, EGLN1, CTH, BTBD7, DYNC2LI1, SLC25A16, CLINT1, PLCXD2, ELK4, AIF1L,
SNORA63, PEX3, MARVELD3, GPN1, SLC7A5, CEP95, CCNE1, PPM1D, SLC60A2, SLC44A2, CNOT11, CSTF3, FBXO8, OPHN1, NCOA3, EIF3K, SSH2, ZNF780A, PDCL3P4, NEK8, RAB9A, KAT14, HSP90AB3P, ZNF564, SNX24,
C18orf54, OFD1, SARS2, ZNF146, FBXO17, HM13, PLCB4, ZNF700, GARRE1, ZNF177, NDFIP2, CLPX, CCT2, MYADM, TPD52L1, DEPDC1B, DDX52, FEM1C, NUDT15, MIR3064, EYA3, HPSE, F11R, ARK2N, BUB1,
PTPRM, TOP2A, TTLL3, MCU, C12orf75, CEACAM19, MXD3, TAF13, CP, LPIN3, ZNF559-ZNF177, TMEM192, DDX5, FTSJ1, ZNF627, APPBP2, SECISBP2L, COX7A1, CCNYL1, NT5C2, BABAM2-AS1, PAF1, KNDC1, ZNF791, PAX8,
STAT3, MINDY2, ZNF383, RAB34, CCER2, PRR11, RBMS2, ZNF607, MYOF, ANAPC1, RIC8B, EEIG1, SAMD4B, ARHGAP1, SNORD2, RHPN2, NPHP1, PKNOX1, MRPS12, MECOM, ACVR1B, ARFGEF1, PLEKHH2, MAP4K3, ACTN4,
PHKA2, CLSTN1, GALNT11, CEP44, DPY19L4, SYNE2, WWTR1, SUPT5H, EPS8L2, WHAMM, CDKL5, ZBTB10, UBE2D2, SLC39A4, CAPN12, SLC26A2, YIF1B, MIR4775, KANK3, DNAI4, KIAA0513, SIPA1L3, TIMM50, CFAP43, TCTN3,
NUP107, PLS3, CERT1, TBCB, ZNF20, SNORA81, GTF2E1, ELOF1, CFAP96, MAPK1IP1L, NECTIN3, TLCD1, CD2AP, PSMD8, RIMKLB, OSBPL11, COQ5, ZSCAN5A, SLC17A5, PLAAT4, MED29, TMEM245, CRYBG2, NRBP1, PHACTR2,
RNF13, HNRNPA1P10, ZNF527, VLDLR, COMMD2, KPNA2, GRIN2C, IVNS1ABP, PPFIBP2, CDKN2AIP, HPS3, GRAMD2B, HIF1A, ANKRD13C, ZNF585A, COL4A4, CCDC47, DNM3, HIF1A-AS2, HINT3, M1AP, ZFAND5, JADE3, ERAL1, PRELID1,
LOC100505991, PVR, RRM2B, ADCY9, MPHOSPH8, DCAF6, RSKR, SLC25A15, TGFBR2, HSP90AB2P, SPINT2, COASY, VPS26A, PHKA2-AS1, LOC100506473, RFK, TRMT1, GABARAPL1, ABHD3, ZNF571, RINL, TTC23, TNFRSF10C, NABP1, HOMER1,
MIR1248, ZNF567, ANXA4, ATE1OSP, METTL16, TAF1B, DEMA1, APOL1, NPHP3, STEAP3, ZNF625-ZNF20, ZNF585B, CDC50A, DSTNP2, FASTKD5, AP1M2, GATC, PSMC4, ZNF136, SPAG1, ITM2B, POLR2I, RABL2A, PSMC5, GDPD1,
FOSL2, FRS2, DENND5B, SPRTN, U2AF1, KLHL13, ZNF875, PRKCI, FDPS, TAB2, BABAM2, WDR62, ZBTB20, MIR621, IQCK, POU5F1, EPS8L1, NBEA, PAK4, GGN, B3GNT2, GINS4, IGF2BP3, CDV3, WDR47,
ATE1, KAZN, C19orf53, MYOM1, ZHX3, PPP1R3B, RUSC1-AS1, LRFN1, FGF18, TLCD4-RWDD3, SPON1, WIPF2, NUAK2, HMGCR, CCDC191, TMEM41A, GNAI1, MPL, MALT1, PSPH, CDC37, NDUFV3, IFT20, COMMD8, TPTE2P5,
CCDC97, NEURL1, RPS16, NFKBIZ, AQP1, DCP1B, IGF2BP2, NCOA4, CCDC138, NEK11, TRIM59, IDH1, YEATS4, LOC100505716, SLC30A1, GYS1, MYLIP, CCT6A, NBEAL1, CTR9, AKAP19, NACC1, GHRLOS, ADAP2, CSPP1,
TBCCD1, PURA, PANK1, UGCG, BLTP2, USP16, LRATD2, MIR5047, ATXN2, CAMK2D, ZNF165, UQCRFS1, WWC2, EPOR, SNORD42A, ATP11C, NPHP3-ACAD11, RBM41, NAPSA, GLIS3, ITSN1, MIR423, MIR1181, SLC35B3, TOB2,
ITCH, OVOL3, SMURF2, NAPEPLD, SPSB2, ZNF784, ADCY5, IRAG1, DRAM1, CNTD1, CWC25, SPDL1, FTSJ3, POLDIP2, C2orf72, ARID3A, RRAS2, CNIH4, HELLS, ITPRIPL2, VMA12, MPC2, PRKAB1, TRAF4, MRPS9,
ANKRD31, BLOC1S2, USP45, LPIN2, COIL, RAD23A, KANSL1L, SLX9, ZNF75A, GCC2, PYGL, GPRC5B, SRGAP1, MERTK, ZNF440, B4GALT7, ZFP30, C19orf33, LOC100128130, NCBP2, ZGLP1, SLC16A5, EFCAB5, ZNF433, DDX3X,
SPAG5-AS1, TSLIG2, RECQL5, DLGAP5, ENTPD7, HKDC1, FAM135A, ISOC2, IBTK, CCDC18, EPHA4, NMU, EEF1E1, LYRM9, HSPA2, AMER1, ITPKC, ZNF180, PDXK, TFAM, AOC2, FNDC3B, ECH1, TLCD4, HSPA12A,
WNK1, SNORD99, TPSG1, NUFIP2, ANK1, TSPAN1, BECN1, NUDT19, DNAJB13, ZNF559, ZNF260, TGIF1, FDXR, SERINC5, EMP1, DDX39A, ANKRD19P, PLEKHA1, COX11, ATP10D, EIF4A2, SYTL3, ALDH16A1, EIF4E3, SNORD97,
ZNF420, OSGIN2, CCDC121, SEMA4D, JMY, DNMT3B, MYL12B, KASH5, GK5, CCND3, ANKRD46, PRODH, TRIR, LOC100507554, CAPRIN1, AMD1, NMNAT1, SNORA44, DCAF15, B4GALT4, LOC100129033, CACNA1H, TNNC1, LDLR, ACVR1C,
TOB1, SQLE, ERAP2, GRIN3B, GGNBP2, KAT2A, PTPRJ, ARHGAP27P1, SNORA61, GJC1, IPO11, CD24, STAT5B, HAPLN3, NSRP1, MT1F, R3HDM4, TLL2, AKAP5, AARS2, DNAJB11, MORN1, SLF2, CCDC122, RPL13P5,
RHBDL1, MTFR1, SEMA4A, ZNF326, UNC119, MSTO1, FBL, BTBD10, SNX6, PPP1R12C, SKA2, HAS3, SLC30A6, RAP1B, HOOK1, GLDC, PRKACA, SWSAP1, EPCAM, ACTR3, MACF1, RPE, PIGW, NOSIP, SCD5,
HSP90AA1, NTN4, APOM, RAPGEF3, FZD6, SCARNA27, RANBP2, CNOT2, DDX42, ORC4, TTC39C, CSNK1G1, EIF2S2, WDR11, LYG2, THUMPD3-AS1, LZIC, EMILIN3, TSPAN6, INPP4A, DMKN, EIF5B, DNHD1, AOC3, SDF2,
MPC1, TMEM68, SLC18B1, MFHAS1, LRRC37A3, ZNF75D, S100A1, SNORD101, ARHGAP29, RBM43, RABGAP1L, LOC100287944, TMED1, ASF1B, PLEKHG4B, SMIM5, KIFBP, CDKAL1, SPAG5, TRIP4, SLC35G1, RNF170, ZNF600, LOC399815, LOC100506804,
WLS, ZNF605, RNASEH2A, ZFYVE21, ZNF507, C19orf12, TFDP2, CBFA2T2, CALR, NUP214, SOWAHC, TOGARAM2, SNORA16A, TCP10L, RNF19A, FBXW9, ADAM17, KNOP1, MYL12A, CRYGS, DNAJC7, PRELID3A, PFDN4, NBN, TMEM167A,
DFFA, FZD5, SLC35A3, FGFR1, PTPN2, ACAD11, FAM227A, SNORD35B, PRKCSH, KCTD1, BFAR, USP14, ANKRD27, RAB11B, ZNF761, ECSIT, ESR2, GOLGB1, ZMYM1, MOB3B, RPL24, ZBTB11-AS1, TMEM205, ZNF449, PITPNM1,
LOC202181, KCTD2, HACD2, SNHG12, TMEM169, CHMP1B, ZNF778, PPIC, NUP58, NHLRC2, MTAP, ZNF833P, CORO6, PIGQ, TSACC, SLFNL1, SPNS2, RDH14, TUBD1, SLC3A2, NT5C1B-RDH14, ECT2, TIMM8A, MALINC1, COL4A2,
DOCK6, STK38, TTLL4, RYR3, RAB3B, U2SURP, PLAC8L1, NRIP1, EXOC8, EIF4G2, PSME3, PRR5L, SNX4, LYRM2, GCNT1, RASL11B, N4BP2, POTEF, ZNF518A, AIFM3, RNASET2, EIF5, DCPH1, ITGB8, C22orf23,
ZNF414, MIR4639, SAP30BP, TMEM254-AS1, HSP90AA4P, PTPRB, OTUD3, KSR1, PM20D2, TBC1D12, ETV7, ABCC4, GLO1, TMEM97, TONSL, TSPAN15, MIR3153, ANKRD33B, PLEKHM1P1, LMAN2, ADD3, GET3, PNLDC1, SLC2A12, OSER1-DT,
APOL2, TFG, SLC35E3, SON, CREM, LCA5, ZNF581, ZNF529, METTL25, CDRT4, C5orf15, LINC00310, FMR1, IQCJ-SCHIP1, WDR83OS, SLC49A4, LSM14A, RAB11B-AS1, CATSPERQ, WWC1, B4GALT1, FLVCR1, SCHIP1, LIPT1, ING2,
MRPL30, C6orf163, TMOD1, ATP11A, ACSM3, DOCK3, SHTN1, LOC100129534, STON2, RAB5C, ZDHHC18, MBNL3, CAPNS1, ERBIN, NMI, GPATCH1, MIR23AHG, PSTPIP2, ZBTB1, ALS2CL, TVP23C-CDRT4, GLUD1, FANK1, TRMO, PAXBP1,
CEP97, LIMS1, RIPK2, LOC100507487, SMG8, EEF1E1-BLOC1S5, TIGAR, RPL36A-HNRNPH2, NUDT16, ZSCAN5B, SEMA4G, COL4A3, LRRFIP1, CNKSR3, CHTF18, LOC100506257, NFKBIB, ZNF718, COL18A1, ZNF562, MTA3, NOC3L, YJU2B, ZDHHC11, PATJ,
PRDX1, ZNF207, HNRNPH2, ZNF461, CHMP4B, FAM222B, RWDD3, RBAK, SIRPB2, GINM1, DNAH7, FMR1-AS1, NPEPPS, RXYLT1, HSPG2, GSTP1, ZNF552, DEGS1, IL12RB2, STX17, FAM193B, PARG, DCAF4, MED7, DNAJC11,
DHX8, PKD1L2, TAOK3, FTX, SESN1, PIWIL4, KIF27, BCL2L12, SEMA6A, RPL32P3, RNF149, LAMA3, MPZL1, GHRL, CFAP57, RHBDF2, SMG1, QTRT2, NEDD9, CASP7, IFT57, VTI1A, RRS1, ZNF573, ASIC3,
RARS1, ZNF266, BORCS7, CCSER2, ENC1, CEP20, ZSCAN12P1, PGCKA1, TNPO2, TACO1, CC2D1A, SLC25A34, YES1, TAS2R5, SLC20A2, SLC33A1, LOC100132731, ZNF44, GTPBP8, RBPMS, SRFBP1, MAN2B1, SEPTIN10, ZNF155, ABCC5,
PTAFR, MAP3K13, PPTC7, GGPS1, LIMA1, LOC389906, ZNF701, POLG2, ZNF649, SNX9, RANGAP1, CAST, DLGAP3, SNORD79, FTH1P3, MIB1, TSPAN14, PTP4A1, PTTG1IP, PRICKLE1, RRP1, ARMC1, TTC13, DNAAF3, ZSCAN31,
CDK17, MIR939, CTSV, FBXL12, ABCC1, RYK, PIGS, MLLT3, ZFYVE16

Low expression (627):
ENTREP3, ROM1, SEPTIN1, FANCF, UQCRHL, SLC7A6, TRIM65, ZKSCAN3, GAPDHS, LOC100506469, TMEM147, DUOX1, NMB, APH1B, CCDC91, SLC16A13, DNAH11, HPS1, ANKRD53, NT5C, CDCA7L, ALAD, ZXDA, ANKRD39, LINC00847,
TMEM42, RAB26, GANAB, CATSPER2, DENND4A, PI4KAP1, CSTF2T, FLOT1, TKFC, ZNF296, PARP6, LINC00526, MAP2K1, ZNF404, NR4A2, TYW2, PPP1R27, AMDHD2, PLCB2, PCOLCE, HDAC10, SNAPC5, TBX6, UQCRH, OPN3,
PARD6A, LOC730098, EML3, MAP4K2, RIPOR1, NMRAL1, TLE5, MAP2K5, INTS5, AIP, PLP2, WDR76, EXTL2, TCEAL8, B3GAT3, THAP11, OSBPL7, KMO, EIF4EBP1, OXLD1, ATP6V1F, COPZ2, ZFYVE28, SPATS2, BCAN,
ZNF35, ZNF785, RN7SK, LRRC75A, UBA6-DT, NOL4L, ACOX3, ACD, PRR34, MGC72080, RFC1, PRADC1, CCDC74A, DERL3, TMEM223, FLRT1, UBL7, BTBD18, C2CD2L, MTLN, SLC35C1, TSHZ1, KMT2E-AS1, MADD, OPRL1,
RNF187, QDPR, ATPSCKMT, FOXK2, CYP27B1, CPNE5, ARHGDIA, KDM7A-DT, APTR, MAPRE2, TOLLIP-DT, PPP2R5B, DPP7, H2BC7, MIR671, BOLA1, RUSC1, PRR34-AS1, EXOC4, NNT, AGBL2, NRSN2, FAM167B, KCNH3, FAM110A,
TMX2, USP4, CRAT, WBP1, PTPN9, INKA1, TOM1, ZNF688, SLC6A9, MRPL36, APLN, TAF6, MEX3B, CSKMT, PRDX2, RSBN1L, NOTCH4, DDB1, GNB2, ORAI2, MIRLET7BHG, ZNF747, SERPINH1, OGFOD3, SKOR1,
PRDX5, SLC1A5, SLC9A3-OT1, MCM5, CLPP, SLC7A6OS, GNAI2, PDAP1, IFI27L2, CD14, THYN1, VPS51, H2BC18, SERF2-C15ORF63, RMI2, GTPBP1, BSCL2, NARF, APBB3, NDUFV1, TNFRSF14, SFI1, BLOC1S6, CEMP1, CERK,
TRERF1, LINC01816, PPP4R1L, MCM2, PEX11G, BCL7B, WHAMMP1, SMUG1, SLC25A35, MIR4658, TMEM106A, ALDH3A2, PDCD4-AS1, PGS1, RASSF4, TLE4, C11ORF48, MYDGF, ITPKA, KLHL20, SNHG29, ELP5, TMUB1, SLC19A1, GRIN1,
MOB3C, MRPS11, PAIP1, TMEM59, ETV1, MAPDA, SIDT2, ELOVL6, CIDEC, DUS1L, JADE2, TMEM60, GUSB, DNAJC4, ADAMTS4, CDK5, YPEL3, AMIGO1, TMEM225B, TCF12, BAZ1B, LINC-PINT, EMILIN1, MIF-AS1, ODAD4,
VWA5A, CBLN3, COX8A, ZNF446, TEX264, AGAP2, RMRP, PPM1M, AGAP2-AS1, PSTPIP1, ALKBH4, IGHMBP2, COPS6, ARID1A, PPP1R35, MIF, STOML1, LOC100129484, POFUT4, WASHC3, RGS19, ALKBH5, ARF5, MEPCE, ARF1,
HNRNPUL2-BSCL2, POLG, C1R, VAMP2, ATP5MF-PTCD1, NCKAP1L, LOC646719, TNFSF13B, SEPTIN9, THRA, TMEM126A, BORCS6, FIS1, PDXP, FAAP100, ZNF777, SPOCD1, PDE6B, PAQR4, H1-4, NDUFS6, GOLGA1, UBXN1, ARFRP1, PHF19,
RANGRF, ADCK2, RNPEPL1, ARPIN-AP3S2, SUFU, DNAJC30, CAMK2N1, LAMTOR4, DNAJC22, C22orf39, CSRNP1, PITPNC1, RMDN3, C16orf86, PNPLA8, MRFAP1L1, RNU7-1, NR1I3, RIOX1, C16orf95, FGFBP3, LOC100505932, ST20-AS1, CLK3, INCA1,
IAH1, SCARNA2, TLR6, DPM3, MAPK12, OAZ1, CORO1A, TRAPPC14, GLTPD2, ZNF836, NDUFA6, ARHGEF2, CIAO2B, ZNF428, CYTH1, SPEN-AS1, TSC22D4, CNPY3, PSMC2, TFEB, SCFD2, MIR3656, IRAK2, OS9, EXOC3,
ALYREF, CBX4, KLHDC10, CD320, LOC643387, MON1A, SIRT6, SELENOH, FAM89B, PEX11B, CCNO, DNAH17, B3GALT4, CRADD, THAP7, COG5, SNX1, CPSF4, MYG1, SLC13A3, PMM1, TENT4A, PLOD3, SNU13, ERF,
TOMM40L, MAN1A1, HLA-G, TFR2, INTS4, P4HTM, HYPK, ZNF774, CDADC1, SDCBP2, MARCHF3, CARMIL2, TTC9C, SLC25A42, TREX1, PEX39, LTC4S, MATCAP1, SRI, LINC01003, SECTM1, PAPSS1, PTCD1, MGC16142, BORCS5,
LCMT2, NUDT22, ACAD8, SMIM45, FBXO4, SMDT1, GOSR2, HLA-J, RBP5, SDHA, SNX32, ANGPT2, GRK5, ENO3, ARL6IP5, MIR4743, SLC2A9, INO80B-WBP1, CTDNEP1, RPS6KB2, GOT2, AHRR, CEMIP, ATP5MF, UVRAG,
RPLP1, CD99, ACO2, BUD31, TBL2, XAB2, STARD5, RHOBTB3, COX18, PLCD1, CRCP, POLR3GL, DGUOK, FBXW4P1, PPP3CA-DT, TMEM179B, SRD5A1, IL16, TRIM8, LOC644794, NME3, ANAPC11, C1orf216, RGMB-AS1, VPS11,
RASD1, MIS12, SERF2, NFIA, TECPR1, ST20, LINC00667, FN3KRP, VPS26B, DOK1, ATP6V0D1, PI4KB, RAD1, HNRNPUL2, SRRM5, BID, PTGR3, RFC2, LOC100507577, TXN2, ZNF764, MICOS13, RASD2, FAM111B, TRIM14,
NREP, MAOA, PET100, PIGT, ADAMTS6, PPP1CA, CEP72, TRIM47, CITED1, AP3S2, LRRC37A6P, ZNF655, CS, PNCK, PRMT7, CTIF, MST1, EHBP1L1, CTRL, CCDC15, UAP1L1, JOSD1, BEGAIN, CRTC3, SBDSP1,
NEDD4, DIDO1, SPAG4, MTMR12, DLD, POT1, EML6, ABHD14A, TYMP, INTS6, FKBP8, TGIF2, NOL3, PDE4D, CDC42EP1, AP4M1, CHPF2, GPATCH11, FRY, ZFYVE1, YWHAG, MIR1282, TTC33, NPR2, COL16A1,
ARMC5, LOC143666, MKLN1, HGS, ST6GALNAC4, VKORC1, VESTAR, DEDD, FMC1, POLR2J, MCF2L2, RNF166, SNX17, LTBP3, BAD, RBM15B, RUMY2, PCDHB14, MINDY1, RASSF1, TIPARP-AS1, ZNHIT1, DNAJC1, LOC100652894, ACOT8,
PDK1, LONRF3, TMEM209, GNA15, NDUFC1, ZBTB47, KCTD17, MIER2, STRIP2, TCF4, AIFM2, SPIN2A, PFKFB4, SUMF2, HIRIP3, DGCR6L, MARCKS, TCF3, SELENOK, AASS, RPTOR, MEIS2, RNF208, ST7-AS1, RAC3,
CBX8, HDHD5, TMEM14B, RAD9A, TIPIN, OTULIN, OPN1SW, SMG7-AS1, CDIP1, CTBP1-DT, LMBRD2, SH3BP2, C1RL-AS1, MEGF9, RNASEK, POLR3H, LOC100630918, UBE2L6, MYD88, CD72, EMP3, MARCHF6, MIR611, ZNF815P, TCAF2,
CKLF-CMTM1, ABCB6, DNAJC17, KDM7A, UBAC2-AS1, C5orf22, CNPPD1, ZBTB7A, LOC100507670, RPP25, TMEM243, FBXO15, CIDECP1, SLC67A1-AS, LOC100294145, LOC100505942, SBF1, CCDC32, HERC1, STX16-NPEPL1, ZNF282, NDUFS2, ZC2HC1C, ITFG2, ARRDC1-AS1,
CUTA, TNFSF12, PHETA2, PAXIP1-DT, HLA-H, PCIF1, LOC100508329, POLR2G, GPR137, POLR1HASP, BRD9, CKLF, TERF2IP, AGFG2, BUD23, ZSWIM3, DNAJC5, EIF3CL, DUSP19, ROBO1, AOX2P, SETD7, PREP, BTBD1, FANCE,
SPIN2B, LINC00174
